organelle part (part 1 of 3)
Homo sapiens, Harmonizome dataset GO Cellular Component Annotations 2015

Any constituent part of an organelle, an organized structure of distinctive morphology and function. Includes constituent parts of the nucleus, mitochondria, plastids, vacuoles, vesicles, ribosomes and the cytoskeleton, but excludes the plasma membrane. (Gene Ontology, GO_0044422)

Link: http://amigo.geneontology.org/amigo/term/GO:0044422
Set type: cellular component

Genes (7569):
PSMB10, DGAT1, TTI2, SKIC3, RAB5B, SIN3A, LRRC45, COX16, ARVCF, GTF2IRD1, SLC25A2, CLTB, INO80C, CSDE1, ACAA2, RNF169, TECPR1, KRT84, TMEM94, DES, HNRNPA1, DIAPH2, NFKB1, HP, CHEK2,
DIO1, GTF2E2, EID3, CTC1, BRF2, WRN, OSBPL7, TRNP1, SIDT2, TAS2R43, MRPL13, TERT, USP8, DUSP7, MRPL1, SELENBP1, STX12, DEAF1, PDIA4, PLEKHA8, GNL3L, NFIC, H1-0, ADRA1A, ERLIN2,
LAMP1, THBS1, BRCA1, SNRPB, BIRC7, HNRNPU, MBD5, CNP, PICALM, ULK2, ACSL3, SEC11A, SPATA13, TYMS, CHDH, OIT3, CHRAC1, ZRANB3, FLAD1, SPARC, SMARCD3, S100A6, GOLT1B, EDC4, DST,
CFAP126, CBR3, LRRC10, FAF2, UPF2, BDH1, ST3GAL3, RCSD1, PPP2R2A, LAMP5, SRA1, BOP1, POMC, P2RX4, COPA, SORT1, IRS1, SURF4, HACL1, SYP, SH3GLB2, PEX26, CAMKV, CEPT1, CLN6,
MT-ND1, PSD2, UBQLN1, HDAC4, MBNL1, POLG, KNG1, MINDY3, SLC25A21, INCENP, NUP133, RPL5, SNRPF, RHPN2, SYTL2, MAPRE1, SDHB, H2AC25, DNA2, HMGN4, NDUFB9, RPS13, MTF2, KRT31, PIAS4,
KIF11, ARF3, HAUS1, SLC35A4, HINFP, RGP1, LAPTM5, UTP18, GRPEL1, FAAP20, SOAT2, BCAN, MRPL48, MRPL36, CHD4, LHFPL5, P4HA1, ELF2, SYT11, RPL3, OPA1, PSMC6, IKBKE, CAPZA3, EXOSC3,
TADA2B, SLC17A7, SLC35G1, ECD, MMP23B, DGUOK, TMEM106C, MAEL, SULF1, POGLUT1, SS18, MRPL39, LAMTOR5, CBX3, EML6, SYT4, COX7B2, LARGE1, TAF7L, TEKT2, HNRNPC, MYH4, ERBB2, PIGA, SUOX,
CDK5R1, RAB11FIP5, ANXA7, DNAH10, CWC15, DLAT, HMGB2, HSD3B1, HDAC2, CCNB2, ZMYND11, WIPF1, ATG9B, HIF1AN, CYP4F12, BSPRY, AATF, B4GALT6, HINT2, SARNP, IP6K2, H2BW1, GNAI3, SALL4, SSRP1,
PHF19, IQSEC3, RPS27, ATG7, PCNT, MRPS18A, ASPH, HHAT, KDM5C, POLR3D, TMX1, PXMP2, RAB2B, CLCN3, TERB1, DNPEP, NHERF1, BRMS1, RNF130, ANXA4, EME1, ZDHHC17, GPRC5C, DYNC1H1, TIMM17A,
NUP62, CD2AP, SGO1, TRIM32, CORO1A, JKAMP, DYNC2LI1, NDUFA5, FKBP7, GATM, GFER, NAA38, SNAPC3, DDB2, PLD2, POLR2H, SNX1, NDUFB10, ACBD5, RETSAT, SMARCB1, BOD1, H2AC7, TEFM, ATP6V0A2,
PPWD1, DMXL2, UROD, ZC3H11A, LSM11, KDSR, CYP4V2, SFXN3, CTNNBIP1, FIBP, ACSM2A, TP53BP1, DHODH, SUZ12, TMEM11, MID1, CDC42BPB, UTP15, NDST3, SLC25A15, ELL3, KLHL12, PGAM5, ARGLU1, SPTBN1,
PPP1R13B, TXNDC9, FRY, TFB1M, SORD, YARS2, STK38, PSTPIP1, EIF4EBP1, RNF43, HACD3, SNRPD1, NUP107, KRTAP4-9, MST1R, PAFAH1B1, SP110, ACSS2, ANP32B, LRAT, ACSL4, CSNK1D, CHST15, THYN1, PTCD3,
JADE3, RPS9, FXYD3, MLEC, ATF7IP, MLH3, ZNF365, COL26A1, WDR44, ACTL6B, RGS12, PARP4, EGF, NCSTN, B3GNT8, ZNF394, S100A11, FOXK1, LYN, NUDT22, SLC35H1, TLR9, SLC30A8, LEMD3, KRT13,
MCEE, MYO1F, RNF152, GPS2, SPOUT1, DPP4, LRP8, ARL8B, HOXB13, CEP97, UBTF, RXRB, PXYLP1, USP44, NEK7, PIGV, SRP14, DERL3, TAF6L, SLC25A3, RPL24, FNBP4, SGMS1, ACTA2, CWC22,
FKRP, SPDL1, ZNF830, MRI1, MYL6, GARS1, NOL11, CYP3A4, KPNA1, FITM2, BACC1, FABP1, EDA, DISC1, NUDT9, LIMK1, HNRNPA2B1, FAM20B, PCSK7, UHRF2, XRCC5, EVC2, DHRS9, SGPL1, SLC8A3,
PA2G4, FAM76B, CFL1, DDHD2, YPEL2, SEL1L, ACAP2, ZNF592, TRIP10, B3GALNT1, BNIP3, B4GALT5, STEAP4, LATS1, SV2C, BAK1, RFWD3, CDKN2AIP, CHST13, ABITRAM, STEAP2, VEGFC, PPP2CA, GJB1, B9D2,
GGA3, ATL1, EMSY, ATG4D, IQGAP2, DUOXA1, MYO9B, CCT2, FPGS, ARL6IP1, CRTC2, EMC4, PADI2, NUF2, GPX1, AHI1, HEXIM1, PNPLA2, UQCRB, UBE2D3, ZNF540, AKTIP, MT-CO1, KRTAP20-2, HIP1,
PTPMT1, ARPC1A, PPP1R9A, SLC35B2, HAUS2, RAB12, TLE2, BBS5, KRTAP10-2, SQLE, AKAP6, PRKRA, MAF, LASP1, MAFG, CIMAP3, CDC42, DMD, KANSL2, SFI1, MYSM1, CNOT12, ALDH3A1, MPP4, SLC17A5,
MAP10, CRTC3, CALR3, PTCHD3, CSTPP1, ELOVL5, MRPL11, GCAT, MYH1, NSUN4, FBLIM1, EGFR, NUP93, SENP5, ABHD14B, DNAJB9, TUBA4A, KRTAP12-2, VPS37A, ZNF322, SSR3, COL22A1, EPHA4, RNF121, DEFB1,
INIP, APC2, DIAPH1, RILPL1, MCHR1, PFKFB3, ODF2, GEMIN8, PF4, REST, FAM9B, FANCC, SLC49A4, HSBP1, CD1A, MARK2, PDP2, AP4B1, RPH3AL, ENAH, SCP2, RET, TMEM79, MICAL3, EML3,
RRAGC, HEXA, SHISA5, HSP90AB1, LLGL1, GBF1, CIDEA, DNAJC10, POP5, AP1G2, RAB6B, CACFD1, CEP162, TUBB6, MORC4, PRIM2, TAF10, KRTAP4-11, ST6GAL2, MGAT2, TMC8, SMARCAD1, SOX10, MAP1LC3B, DPP3,
AFDN, LSS, RPS25, CPSF7, LRRC49, GNS, AP4M1, LCA5, TAF1B, CTSA, CCNA2, U2SURP, ABCD4, MRPL3, TMCC1, TOP3A, TPP1, TTLL3, KRT74, NSMCE1, SPAG5, TRIM63, ICA1, CD4, CTSH,
DPM1, ANO5, A4GALT, SIRT7, CYP4F2, POU2F1, PAPOLG, TCF7, MED31, RPS6KA3, DNAJB14, TBCB, TIMM17B, HCFC1, KIF1B, ELOVL6, POR, WDR12, MVP, SYNE2, CDC25C, POLR2M, CBX4, PDXK, CREB3L2,
NLK, TUBB8, NRROS, GTF2F1, TOMM7, TOP1, PCCA, MAGED1, MYO7A, RRP1B, UBE2C, UBIAD1, SEC23A, PLOD2, SEPTIN11, SHROOM2, KAT8, ARID4A, MTBP, SSNA1, RPP38, FANCL, TCEAL1, MGAT4C, H2BC1,
TIMELESS, WBP2, SLF1, ORMDL2, B9D1, RC3H2, SLC48A1, ASXL2, PTP4A1, PSMB6, STIL, BCL3, RPP30, COG6, OGN, PSMC2, PMEPA1, SLC44A2, CHD3, STK40, SEC24A, PRODH, RAB11B, PI4K2A, EWSR1,
SLC25A38, CHST9, CCDC51, CCNT2, TRIM68, PNISR, ADD2, SLC2A4, NECAB3, MACF1, SORBS1, TRIM41, PLCB1, NF1, VDR, ZNF256, SRRM2, DNAH8, FYN, IFFO2, ZNF274, HIBADH, XYLT2, DIS3L, SLC25A51,
VMA21, MPHOSPH10, GOLGA2, S100A14, EIF4A3, GALNT3, FBP2, CAV1, ABCB10, CCT4, SNAP25, GET1, RHBDF1, LARP4B, ECHS1, DDIT3, ERBB4, B4GALT4, MOB2, CHD5, NMI, CLN3, STRAP, SYNRG, CCT7,
EARS2, HERC2, CES3, UTP3, GAS7, ESYT2, NOMO2, PPM1G, P4HTM, HYAL1, MOGAT1, CYP2A7, TNFAIP3, FUT7, ANK3, KRT2, CDC25A, HTATSF1, MARCHF9, ETS2, RAB40A, SLC25A10, IFT172, CDC34, MTA3,
FNDC5, PKP2, BCOR, MRPS7, IFT88, PLA2G3, ITGA2B, TAF1, WNT7A, DENND4C, ATP5MGL, CRNKL1, NOS3, MAFK, RAB14, TCF3, ORMDL1, NCOA1, CABP7, FKBP2, NOC3L, TJP3, SIX5, SOX9, FIP1L1,
TOMM40L, HOOK1, VPS29, CHUK, SRP68, PLA2G4C, TCAP, GLG1, TBL1Y, FAM9A, KRT6A, RAD50, ACTR1B, USP28, GMEB2, NQO2, MAP2K5, COL6A2, KRTAP4-2, STIM1, RPL22, ARSK, TMEM163, KRTAP12-3, WIPI2,
NME7, GANAB, REEP2, EAF2, INTS12, REEP1, THAP5, YIPF5, CYP11B2, TBCD, PEX11B, MMGT1, B3GNT2, NUP98, PAX8, MBD4, STAT3, CXXC1, RPL32, MRPS24, CTTN, EXTL3, PRKCD, NRM, ERI2,
METTL3, MRPL15, CCDC141, ACBD3, HASPIN, PRKCZ, PARK7, ACTR10, FOXJ2, INPP5B, VCX, BIK, PCYT1A, POLD2, CFP, CD320, MARCKS, ATP2A2, FZD5, IFT43, SLC25A27, CHEK1, RSPH9, SSTR3, MALT1,
NDUFB4, SH3PXD2B, ZNF438, CMAS, MT-CO3, MYO1G, CTSF, CA4, DPY19L2, PIAS2, SUMF1, CYP51A1, DECR2, HS6ST2, AMBRA1, FGFR2, MYBBP1A, H2BC11, NFIB, CDK8, EMD, MRO, CLSTN2, YBEY, RUSC1,
PEA15, SLC25A32, PLEKHA7, GMCL1, MTHFD2L, PPM1L, KBTBD8, SATB1, ESRRB, SETD6, RNF185, WDR33, ZC3H8, RPS14, PAX2, HMGCLL1, GLYR1, DPY30, UGGT2, NCOR1, SAFB2, TP63, LCK, SLC25A37, FAM222B,
RNF111, CKMT2, ONECUT2, ZFYVE27, ZFP57, MYO18A, PKD1L1, HOXC10, TAF9B, AGL, NOP58, CD1E, ABCA12, RNGTT, SQSTM1, HLA-DOA, ENSA, PROS1, CHMP7, EIF5A, DIABLO, CAMK2A, CSTF1, KSR1, SLC25A39,
CFAP263, MCM3AP, RPS5, ZNF350, GORAB, MSX1, PACSIN2, MUL1, SKAP2, PLEKHH2, SLC1A4, MAPK7, INVS, BCLAF1, SNAPIN, CIMAP1A, TAMM41, DLG4, VPS52, ACTN1, MYCBP, MED22, SMPD1, TAF11, CASZ1,
POLR3C, ANKS1B, NDST4, SP140, SHC1, GOT2, MYL9, COL14A1, HOXD3, WDR19, THOC3, NBN, OSBP, PCBP2, RHBDF2, CD36, USP48, OXA1L, PDK2, CTBP1, ZC3H18, TMEM214, MUC7, SUCO, MRPL38,
CAMSAP1, IER3IP1, RPL7A, SNRPB2, CYP1A1, SEC22A, TMA16, SFPQ, ALG11, MSL3, KLHL40, MID1IP1, SMAD1, MIA3, YWHAG, MRPL43, ABCA7, MCFD2, KRTAP9-4, FUT4, FARS2, RTTN, BLM, FEZ1, MLXIPL,
CENPW, NSUN5, PSMB4, FUT2, TSSK2, BAP1, LRIF1, PSMD13, SDC1, SSR2, MEAF6, JAGN1, SLC27A4, RAD17, WAPL, DHX35, MT-CO2, VTI1A, NAA25, LMF1, TEX12, MYO15A, TMPRSS3, MCMBP, CA9,
USP17L2, KCNH1, H3-4, PIP5K1A, AP1S1, SOX6, DNM1, MYOM2, DEFA3, VPS33B, TMEM38A, SPIRE2, ARFGEF1, FAM169A, MGMT, GLI1, ALDH7A1, CDKN1A, COL25A1, DUOXA2, MAP6, G6PC2, GNAT1, HSPB8, CRBN,
EBAG9, PMAIP1, MTCH2, MYL1, SNX21, KRT25, RXRA, SVIL, KRTAP13-2, IPO7, SMURF1, HADH, STAM2, RPL4, PPIP5K1, CLIC5, IRAG2, HSD17B8, S100A16, ZNF175, EPHA6, B3GNT4, NCS1, SCML2, KRTCAP2,
CEP41, ARHGAP32, DUSP11, CTNNB1, FOXM1, CFAP74, INSR, DHFR, TTC8, STAT2, CLSTN1, USP1, SDAD1, LUC7L, DNAJC8, HIRIP3, IARS2, AP2A1, HR, GUCY2C, MRPL44, DROSHA, TMTC2, RERE, ESF1,
SENP6, HDGFL2, GIT2, KIF3B, CEP19, HLA-E, SLC25A47, PDLIM5, B4GALT3, SCN1A, CEP55, ARL8A, MINPP1, CHCHD3, RAB9A, PDPR, DNMT3B, KRTAP17-1, MTRF1L, TMCO1, SNF8, NDUFA6, NOS1AP, DYNC1LI1, PLCB3,
E2F2, L2HGDH, C1orf52, CA5B, EBPL, ARHGAP4, MOB4, ZDHHC3, VAMP7, POT1, NDUFA7, GOLGA7, UAP1, ENPEP, HDGF, VPS53, EXOG, MYH6, CKAP2, TADA3, BRCA2, CHST4, LRIT1, PRPF4, CHCHD1,
WASL, TIMM50, ETNK1, TMEM17, GRIA2, TEAD1, CYP7B1, ARFRP1, PFKM, PKMYT1, INTS1, WNT6, MYH11, NPAT, RECQL, MYH14, H2BC18, COX7B, ATP6V1A, BSCL2, NPM3, SH3RF2, MSH5, RFC3, RNF38,
MYOD1, H2BW2, RPL36AL, MOGAT2, TUBGCP2, RPL6, KRT26, ACADL, FAAH, MYO7B, IGFALS, UBA1, NOS1, GNB2, MZB1, NPAP1, HDAC11, HLA-G, BUD13, TBPL1, SLA2, SAA1, ZNF281, TSEN54, KRTAP10-10,
SETD7, MASTL, RAF1, NNT, JUND, TCP11L1, PRKDC, POLR1H, TPCN2, SAPCD2, SUPV3L1, NELFCD, COX4I1, DLGAP2, BCORL1, MAP2K2, MKS1, WTAP, NCOA6, ACADSB, SNX19, MARCHF2, HS3ST3A1, NCOA3, UCP2,
PRKAR1B, EPN2, GATA6, GM2A, NDFIP1, IFT81, SLC18A3, RNF175, NDUFC2-KCTD14, SNX15, HIPK1, DDX52, PACRG, NIBAN2, NDC1, B3GALT4, DYNC2H1, PSD4, H2BC15, KIF5A, P2RX2, TRIP12, MLST8, SCN8A, RASGRF2,
USP21, GEMIN6, APEH, STX1B, PEX11A, CCNH, MAP1LC3A, DDX21, DDX18, PIGU, FMN1, PIK3R4, RAB33B, ATP2C1, ST6GALNAC6, FANCF, NUP153, ACP2, STAG2, PSMC3, ENTPD6, FKBP4, POC1B, RPL27A, SEPTIN4,
TXN, HSPH1, COX11, RASL11A, MKKS, ITPR1, CIRBP, CRCP, CHAF1A, KRT12, TSFM, EIF6, NEK1, GPI, PPIG, FUNDC2, UTP23, MMP24, NTRK2, CC2D1A, MTMR6, ATP7A, PSMB5, STAT6, GPD2,
KRT33B, PXN, ALS2, CHCHD7, WWTR1, CYP4F3, AKIP1, WDR41, CBLIF, SNX4, TRAF2, GATA5, MARS2, CERS4, GTPBP10, HK2, BET1, VCX3A, TEKT5, APEX2, HMGCR, CYC1, MPV17L2, PDIA3, GPR137B,
ALDH5A1, WBP11, SUN2, SMARCAL1, AP3M1, RPL18, GTF3C3, GLMP, TEKT1, KLF9, RANBP3, AKAP1, NCBP2, GUCA1B, H2AJ, GCNT2, COLGALT1, HIVEP2, SHOX2, ALAS1, PCSK2, GNB1, SF3A3, FAR2, WDHD1,
GTF2F2, UFL1, ATPAF2, TOR2A, LONP2, STOX1, NVL, ACTN2, GOLIM4, RNPS1, YEATS2, SMC6, RDH10, ATP23, SCGN, LITAF, STX4, CYP2J2, PATL1, APPL2, PMPCA, CDC26, ELF4, TEAD4, IKBKG,
ARL2BP, COPS7B, MAPK14, ERI1, IKZF1, AGRN, CEP44, AGO1, SVOP, PTPN6, KPNA5, ALX1, RING1, SLC17A3, SINHCAF, FBXO8, EIF3E, CREB3L4, PDHA2, GEMIN5, FTSJ3, DRC1, CANX, HACD1, RCL1,
JMJD1C, LDLRAP1, SRP9, NBAS, THOC1, CDC40, SPART, PNO1, SATB2, TBXAS1, DNAJC1, KIF5C, DISP3, PTGES3, PML, KDM2B, DOLPP1, BGN, SLBP, G6PD, B3GNT7, NKX2-2, PIGF, COL6A3, PTGER3,
DPY19L1, SP4, RAP2A, UQCRQ, TUBA3E, LPCAT1, HADHB, RGS3, REEP3, CTSD, ACADM, B4GALT1, KATNA1, RPL36A, MBD1, MTERF1, UBE2D1, KRTAP29-1, CALY, SOX8, HS3ST5, OSBPL6, DTYMK, MPC2, HOXA9,
SRD5A2, NAT8B, TRIM54, GLCE, TONSL, KRTAP1-4, DMTF1, QARS, PLEKHG6, GAS6, MAP7D3, GCNT3, GGA2, PPOX, SH3D19, FNDC1, FBXO5, FTCD, RRP15, PCGF3, SPIN1, CHAC1, FDPS, PARP10, COX15,
BCL2L1, PCNA, SNRNP40, TUBG2, CMTM3, GOLT1A, HAUS7, PI4KA, LOXL2, HES1, NLRP5, ASXL1, B3GALT5, LGR5, HGSNAT, ABCD3, SLFN11, GLUD1, FAM50A, RPF1, VPS18, RABEPK, PGM5, DAB2, MED27,
POLA2, CGNL1, RMI1, CEP126, CDK5RAP3, CEP290, MAPK3, MRPL9, MRPL47, EPAS1, MBIP, PHF5A, ARSI, FH, SCNN1A, NDUFV2, SYT12, PIGY, TARDBP, DGKH, SPNS2, SLC35D2, PAM16, POLG2, PSRC1,
ALAS2, BRIP1, GCHFR, PIKFYVE, BYSL, BUD23, TUBGCP6, C6orf89, WDR46, KRTAP19-7, LEF1, KRT40, GATAD2B, ESCO2, MRPL17, FGG, SELENOM, CEP83, TYW1, MFNG, IFT25, COX8C, PALB2, HS3ST3B1, ERP44,
BCL9L, PCCB, ARID4B, CROCC, NES, MX1, SLC8B1, CAMK2B, AGK, ORC5, PSMD12, POLR2E, SPG21, ADAM10, MUC6, TOLLIP, LDB1, POLR2D, RPTOR, TMPO, ATP5MC3, COTL1, COLEC12, PEX6, ICMT,
TRIM13, DNMT3A, SRSF6, PARL, INSIG1, CASP7, RPL19, CCDC14, AASS, EMC6, PTCD1, CDC5L, NAXE, PLOD3, ABAT, PIMREG, NTMT1, EMC1, ST3GAL2, ZWINT, DENND5A, PKD2, NAGS, C1GALT1C1, MTCL1,
FDFT1, HNRNPH1, PSMA5, DDX51, KPTN, MFSD8, UPK3A, MRPL37, ACP3, COL18A1, CERT1, SGSH, PER2, SEC16A, CYP2C18, BASP1, PTDSS2, TNNI3, SEC16B, CYLC2, IDS, MLPH, SYNC, AURKAIP1, KRTAP2-2,
CEP85L, RPL13, DNAH7, SOX2, U2AF2, PORCN, CLEC3B, AGBL5, NPHP4, GPKOW, EXO5, NAV2, RAP2C, NEDD4, ARHGAP6, EIF5A2, RBPMS, DYNLT4, PLD4, LARP7, DYNLT2, MCM5, PSME3, PEX10, ATP6V1G3,
KRTAP2-1, NDUFA3, COPE, F10, RTRAF, ITM2B, B3GLCT, SKIL, XBP1, NDRG4, SLC35F6, H2BC14, BCAP29, CYBB, ZNF22, CES1, TRIM55, PPP1R12B, MED4, RASSF5, ATP5F1B, GRXCR2, NXNL1, B3GAT2, BCS1L,
SREBF1, CACTIN, CNST, SLC25A28, CENPI, NSG1, ADAMTSL1, LSM2, RRP36, B3GALT2, FGA, SEC61A1, NFX1, HLA-DQB1, SQOR, RPL14, SBDS, ADRA1B, BOD1L2, SF3B3, TTF1, TEK, PCGF1, LANCL2, PSMD8,
GNAI2, KCNH2, TPGS1, SEPTIN1, EDEM1, RBM3, RAD9B, CD207, RPLP0, KANSL1, MOGS, TAF6, CPAP, EAPP, TMEM175, NAIF1, PRKG2, ATM, HINT1, ATAD2, KIF17, RSL24D1, ATAT1, ZIC1, DPPA2,
CEP20, C9orf72, BBS4, CYP27B1, DNAJA3, PXK, PACSIN3, PLK2, MRAP2, CCNC, OCA2, HP1BP3, PPIE, GPSM1, CCT5, FUS, CYP4X1, GPAA1, GALNTL5, KNOP1, GUCA1C, UQCC3, MCM7, HMG20B, CYP1A2,
HAUS4, TOX4, EPHX1, CEP250, RCC2, ATP2B4, BCKDHB, ZNF655, POU5F1, DRC4, TM9SF2, KMO, SEC23IP, P4HB, NUP62CL, UTP20, ZNF260, UGT2B15, CDK6, HIF1A, TRABD2A, PSMB7, TJP2, APOE, NEK6,
CTSB, ALMS1, ZNF593, GORASP2, TUBA1C, HAUS3, GAD1, BABAM2, SAMD8, LRP1, ZHX1, PSPC1, THRSP, KDM4A, F7, COXFA4, MAP1A, RHOT1, EIF2D, AP3S2, SIPA1, GXYLT1, UGT1A3, DCN, NCKIPSD,
RBM5, VRK2, MVB12A, DAGLA, PRMT6, NFRKB, RPRD2, NSFL1C, VAMP2, CCDC110, ZNF354C, MAP1LC3B2, CUEDC2, SPACA1, PCGF6, ZFTRAF1, TOP2B, LPCAT2, MAGEA11, PHOX2B, GHITM, EID1, SGK1, ZCCHC7, EXT2,
TTF2, PPP3CA, RBM48, ECE2, TUBGCP5, AIF1L, VEGFA, OAT, LIG1, GALNT17, DTX3L, ZNF687, TFIP11, JADE1, FAAP100, TRIM22, ZIC3, DCXR, SMC5, RAB27B, HRAS, MAPK8IP1, PRKAR2A, CHTF18, SRPK1,
MRPL14, CDC20, PHF6, PRPF8, RPS18, SCLT1, VMP1, ACTB, BOD1L1, DYNC2I2, BAZ1A, PUS1, SNN, PITX1, SNRNP200, DAGLB, RRP12, CDKN1B, POLK, VCAM1, YPEL3, MAPKAPK2, SUB1, ZFYVE9, LDLR,
TTLL1, TAS2R46, SLC28A3, TAF1C, EXOSC1, KDM3A, ALB, MAP4, EMC2, SERPINF2, CDK9, PLCG1, VAPA, SPG11, ACOT7, FLNC, STRA13, HNRNPL, MAPK8, GCC1, TIPIN, DNM1L, ZNF24, ACSL1, MRPL54,
ZG16, CDKL5, GIMAP5, CDCA8, POLDIP2, DHX36, HCCS, TBC1D30, CSTF2, FLNB, EVC, KRTAP13-4, CNIH1, INTS9, TBXT, POMP, RPL37, KDM7A, NCAPD2, TMEM167A, MYT1, SIRAL1, RAN, SNRNP48, RBM12,
ATL2, NLE1, UPF3A, CCNDBP1, MRPL40, SLC27A5, RDX, ZNF641, AGPS, MGAT1, CNGA4, KIF1A, GJC1, NR3C1, ATG14, RBM15B, COL9A1, CIAPIN1, PLIN3, CHML, DDRGK1, TCEA1, PECR, DMAC2L, PANK2,
DNAL4, NDUFB5, HAX1, IFFO1, MRPL34, MIEF2, MINDY1, LAMTOR1, PIGW, DUSP4, RBL1, VPS45, KRTAP22-2, CENPT, RAB21, GORASP1, DPY19L4, HNMT, INPP5K, TLR7, DHRS7B, MRPL32, PMS2, PLSCR3, MYD88,
BFAR, MLANA, MSH4, WDR6, CHCHD10, ATXN3, MED23, GALNT18, HMBOX1, MZT2A, PSME2, CIB1, NTF4, PHYH, MACIR, SERPINH1, BCL2, ZEB1, PGAP1, CHSY3, SMO, TBL1XR1, RAD51D, PTGFRN, MYOG,
HMGCS2, SLC17A6, FDX2, CC2D1B, ARPC2, ARHGEF2, APRT, DRAM2, FBXW11, MYOZ3, RHBDD1, TICAM1, ZDHHC16, IWS1, NCAPG, PTPA, USF2, OSBPL8, TMEM208, MYADM, TOMM22, MRPS30, TPM3, PSMD6, ATP5MC2,
KIF21B, ING4, COPRS, ERCC6L2, CDK11A, GALNTL6, EED, MRPS10, ATF3, ADAMTS5, ALG13, GHDC, TOR1B, SMARCE1, MTMR2, TTN, TMEM190, PICK1, SCO1, SH3KBP1, TRAIP, RFC4, ELK1, THAP1, P2RX5,
MRPL33, AGBL4, AIF1, RAB27A, TMOD1, MRPL10, MRPS25, NKX6-1, AQP6, FKBP15, PPP2R5D, COPS5, PRELP, RAB20, RELA, UTP4, ARL4D, KIAA0319, NDUFA8, CRACR2A, BNC2, NDUFB3, CARMIL2, SYNPO, HIF3A,
SNX20, CIITA, TMEM231, ALKBH5, TRAF5, CNTLN, TTC3, SPNS1, PGAP3, ZNF436, PCYOX1, DHRS2, ALG10, CAPN14, XPO1, RIF1, AWAT1, DOP1B, ZNF335, IMP4, TMBIM1, DDAH2, CCDC13, CIART, G6PC1,
HIGD1A, SPATA18, AHNAK, TOR3A, SOX13, UBC, CLPP, ZNRF1, SFXN2, PGAM4, KRT37, TAF9, PRMT5, INTS5, TAF4B, BAX, KIF14, SPIRE1, SYNGR4, UBE2E1, ATG9A, SYN3, TNK2, EPS8, KIF3A,
MPC1, XRCC2, ZRANB2, LNPEP, SLC25A26, FOXP1, KRTAP10-8, AUH, USP3, SLC39A13, KRT72, POU4F2, EBNA1BP2, CYP26B1, URB1, GALNT13, ICE2, AQR, RNF20, ROCK1, ZNF202, EMC7, NAV3, CHMP1B, HLA-DMB,
GALNT1, CNTRL, BMF, CCNB3, ID2, RDH11, ODF2L, GOLGA7B, UNC45A, TENT4B, MSMO1, KRTAP3-3, IBA57, VWA5A, RAD23B, ODF1, SLC11A1, TSPO2, SUDS3, RILP, PAX4, HIVEP1, HNRNPM, TFEC, INS,
AMOT, CRMP1, BBOF1, EXOSC8, SCAMP1, PARVA, SLC2A8, NLRC4, TDP2, SLC15A3, APOA2, COP1, AKAP3, COPG1, UBE2J1, ALG2, CABYR, ATP6V1C2, ZNRF2, CNGA3, MIXL1, CCNT1, CAPZA1, GLIS3, KRTAP3-1,
MIS18A, ATF4, TNP1, TULP3, AEBP2, ANTXR2, NEDD9, XPC, CHST3, TEX14, SNX13, SSR1, KGD4, MGA, GTF3A, NAA10, RAB7A, NSMCE3, BNIP2, KIF2A, RAB17, NR2C2, SLC30A6, UQCR11, SGPP1,
GSK3B, EXT1, RPL35A, IDH2, RPP21, GLS, KRTAP4-6, GLE1, IGF2, ZNF174, USP30, PACS1, NDUFB11, TTC28, IRGM, NDUFC1, SERPINA1, ARHGEF10, MCPH1, H2AC20, TSR1, HABP4, LYRM1, TBL3, SLC38A9,
VPS4A, SCG3, SRPK2, GTF2H4, NDN, MYLK, SELENOF, MED15, KATNAL1, SLC35A1, FYTTD1, SET, POLR3A, HSPG2, MRPL22, CHMP4A, H1-8, GPC2, PDHX, SENP3, EXOSC6, CHPF2, NEK2, TIA1, GTF2B,
EMG1, KRTAP1-1, SC5D, KANSL3, TRIM21, MCL1, SMIM14, KRTAP12-4, EZH1, HMOX1, GPRC5A, GSDMC, TOMM40, BTRC, RPL34, GATA4, MDC1, KRTAP19-5, POMT1, SUCLA2, NCK2, NGF, PELP1, CYP2U1, SLC30A3,
TIMM22, PKP4, UBR2, PEX14, CCP110, NT5M, SRY, SHH, NACC1, SCFD1, PDS5B, ATF7IP2, NEU4, KRT81, COPZ2, GCNT1, NARS2, REXO4, RBM10, MYL5, PCSK4, ZNF207, HMGN3, CAMK2D, GBA1,
B4GALNT3, RCN2, DHFR2, MPHOSPH6, TMEM74, PAK2, PTBP1, SNRPC, CLPX, LTC4S, TBCCD1, GLS2, PLSCR1, TAPBPL, DCAF1, MRPS33, CYP4Z1, CCDC181, TXNRD1, EXTL2, PLCE1, ERCC2, SPCS2, COPS2, DMAP1,
MIDEAS, BCAS3, SALL2, ZBTB32, KRTAP19-3, CEACAM16, COX6C, LAMTOR2, CSTA, VCPIP1, ST3GAL6, RSAD2, NSG2, BRI3BP, GRIA4, RBM28, LPXN, DSEL, PIGB, ZBTB16, FKBP9, PIGZ, KIF20A, IDH1, ERG28,
RP9, PDCD11, TENT2, TUBB1, GLRX2, CYP4B1, RBBP6, UBN2, RAI14, AP5S1, GPS1, TCOF1, NDEL1, CENPV, MDFIC, EIF3A, CEP78, ACACB, CENPK, ACOT8, WEE2, CIAO2B, STIM2, SLC25A13, RBM11,
CLASP1, UNC119, PIN4, PURB, ERN2, MRPL49, DQX1, RBPJ, DCAF11, ZFYVE19, F13A1, INTS7, PARD3, UBE2A, ACSL6, MYL12B, TAS2R4, EPB41L2, MICU1, LPIN2, RUNX1, AUP1, MAP1LC3C, MED18, IFT54,
GADD45GIP1, YWHAE, EBP, TMED5, SEC24C, AGPAT3, PPP2R3C, SLC30A2, SYCN, PDCD10, COL17A1, CD1D, SLC27A3, NUP160, NEB, PTK2, EMC10, DENND1A, TAP2, NIFK, SHISA3, LRIT3, COPS7A, IPO5, MGAT5B,
CD68, COL4A5, SRGN, ESPN, UGT1A9, SPTBN5, LPCAT4, KATNB1, STS, MAP7D1, DYNLL1, PSD, PSEN2, SMTN, CDK13, CECR2, CDC16, BPTF, NR1I2, USP7, KCNA5, ABCA3, VPS39, NUDT21, STK24,
SYT9, UBQLN4, PPARD, SYT3, LIN54, MRPL2, DAXX, ERO1A, SLC6A4, TNNC1, JUN, DMP1, CYB5B, KPNA2, KLC2, MAML1, SLC25A5, ADRM1, STARD3NL, PAK1, TRAM1, SMAD5, IRF4, IRF7, SKP1,
HOXC5, GSAP, PPM1E, SDC2, COBL, NOA1, SFR1, TGFB2, TMOD4, ERLEC1, RPS17, POC1B-GALNT4, STAT5A, BCL2L11, E2F6, SLC17A8, PPP4R3A, ATP5IF1, SRSF10, P3H1, LSG1, SH3GL3, TIMM8A, KAT5, MTM1,
GNPAT, FOSL1, ARSH, KRTAP5-2, NOC2L, RPL26, AFF4, SMUG1, ME3, GJA1, PIAS1, XIRP2, NCAM1, LRPPRC, KRT28, SLC25A41, LOXHD1, CEP350, TESK2, RLIM, SLC11A2, PCBD1, KRTAP10-11, CSNK2A1, ESRRG,
NENF, DDX47, NGDN, MED11, SOD3, BCL2A1, MED20, SEPTIN9, RRP7A, ADARB1, ZNF326, ING5, MAPRE2, SLX4, HAO1, SLC3A2, SNW1, MRPL50, MAD2L1BP, PRKAA1, NEK11, WDR77, GNAT3, MYH8, ATXN3L,
LRWD1, GLRX3, KRTAP9-8, PGK2, CROT, KLHL7, PPP4R3B, TMEM18, BRCC3, ZCCHC8, ABCG2, BAHD1, CHTOP, FKBPL, TASOR2, SHMT1, CYLD, IGBP1, SDC3, ZYX, RB1, PROZ, SCGB1A1, CNIH2, RPL36
